Organism: Homo sapiens
Source: Harmonizome dataset GO Biological Process Annotations 2023
Set type: biological process
Association: gene-biological process associations from curated gene annotations
Measurement: association by literature curation

Genes (10):
- ADGRE2 (adhesion G protein-coupled receptor E2)
- ANXA1 (annexin A1)
- CCL3 (C-C motif chemokine ligand 3)
- CD177 (CD177 molecule)
- EMP2 (epithelial membrane protein 2)
- GP2 (glycoprotein 2)
- IRAK4 (interleukin 1 receptor associated kinase 4)
- ITGB2 (integrin subunit beta 2)
- JAM3 (junctional adhesion molecule 3)
- UMOD (uromodulin)

Set: granulocyte migration
The movement of a granulocyte within or between different tissues and organs of the body. (Gene Ontology, GO_0097530)
Link: http://amigo.geneontology.org/amigo/term/GO_0097530
